Organism: Aspergillus nidulans FGSC A4
Source: Gene Ontology annotations
Aspect: biological process
Evidence codes: IBA biological aspect of ancestor; IEA electronic annotation

Genes annotated directly (3):
- ANIA_06162 (protein-S-isoprenylcysteine carboxyl O-methyltransferase): involved in, IBA
- kexB (kexin KEX2): involved in, IEA
- ramB (bifunctional protein farnesyltransferase/protein geranylgeranyltransferase): involved in, IBA; IEA

GO term: peptide pheromone maturation
The generation of a mature, active peptide pheromone via processes unique to its processing and modification. An example of this process is found in Saccharomyces cerevisiae.
Identifier: GO:0007323
Synonyms: pheromone processing
Parent terms: is a protein maturation
